# PMC3661531-pone.0064691.s005.xlsx-Sheet1-Table S5 Transcripts Functioning In BMP Signaling Pathway Regulated By DUX4 In RD Cells DUX4

Organism: Homo sapiens
Source: Enrichr library Rummagene transcription factors
Set type: gene sets mined from supplementary tables of open-access papers
Resource: https://rummagene.com/

Genes (16):
CREB1 NRAS JUN NOG NFKB2 SMAD6 RRAS2 SMAD1 HOXC9 ATF2 BMPR1A SMAD9 RAF1 PRKAR1A SMURF1 FST

Study: PMC3661531
